Bepotastine H1-Antihistamine Action
Rattus norvegicus, SMPDB, Enrichment Map gene sets

Identifier: SMP0060058
Note: members projected from human orthologs

Genes (7):
Gnaq Gnb1 Hrh1 Itpr1 Nfkb1 Plcb1 Prkcb
